Set: PMC9308330-40246 2022 399 MOESM3 ESM.xlsx-GO 6h-DOWN GENES
Species: Homo sapiens
Database: Enrichr library Rummagene signatures
Study: PMC9308330
Set type: gene sets mined from supplementary tables of open-access papers
Resource: https://rummagene.com/

Labelled down (242):
ABHD16A ABLIM3 ACE ADA ADH1A ADH1B ADH1C ADIPOR1 ADIPOR2 ANKRD12 ANKRD46 APBB2 APCDD1 AQP1 ARHGAP18 ARHGAP28 ART1 ASB16 ASB4 ASS1 ATOSA ATP1B2 ATP2B4 AXIN2 BCL7A
BHLHE41 BST2 BTG2 C1QTNF9 C1QTNF9B CA4 CADM1 CARD10 CARM1 CCDC85A CCSAP CD34 CD38 CDC42EP4 CDCA7L CEBPB CEBPD CECR2 CEP350 CEP85 CEP85L CHTOP CIART CLCN1 CLK4
CNOT8 COXFA4L2 CPM CREBRF CSF3 CTDSP2 CTXN3 CXCL14 DAB2IP DBP DDIT4 DEPP1 DIXDC1 DTNBP1 DUSP1 DUSP10 DYRK1B DYRK2 E2F8 EFHD1 ELF2 ENTREP1 ERF FAM107A FAM13C
FAM162B FAM220A FAM220BP FILIP1L FLRT3 FOXO3 FSCN1 FZD4 FZD7 GAB1 GADD45G GPIHBP1 H6PD HDAC5 HDAC9 HES1 HIC1 HIF3A HLA-DMA HLA-DMB HLF HMGXB4 HOXA9 HSPA12B HSPB3
IER5 IGF2 IL34 INMT IRF2BP2 IRS1 ISLR ITGA6 JCAD KALRN KBTBD13 KCNE4 KIF13A KLF10 KLF13 KLF15 KLF9 KLHL33 KY LBX1 LDAF1 LFNG LGALSL LGR5 LHFPL6
LIPT2 LIX1L LMO1 LMOD1 LMOD2 LONRF1 LRP1B LRRC32 LY6E MACO1 MAF MAGI1 MCF2L MCL1 MED13L MET MID1IP1 MINK1 MMP28 MPP7 MRTFB MTMR3 MTSS1 MVB12B MXD4
NCOA3 NEO1 NEURL1B NFKBIA NR1D1 NR1D2 NR3C2 OSGIN1 OTUD1 PDK4 PDZRN3 PER1 PER2 PER3 PFKFB3 PGF PHF3 PHKG1 PIK3IP1 PITX2 PITX3 PKP1 PLCL2 PLEKHF1 PPL
PPP1R15A PRKCQ PRPH2 PRR16 PRRG1 PTGDR2 RBFOX2 RBL1 RBP7 RCSD1 REEP2 RGCC RGMB RHOB RHOBTB1 RNASE1 RNF122 RNF150 SEC14L1 SELENOP SEMA6D SERPINA5 SESN1 SETBP1 SGMS1
SGPL1 SIX1 SLC12A2 SLC1A7 SLC25A25 SLC38A2 SLC6A1 SMC3 SMIM3 SNX21 SOX13 SPNS2 SPOP STIMATE TACC1 TBX15 TCF15 TEF TENT5B TENT5C TESK2 TFEB THRB TIMP4 TLE1
TMEM106C TMEM131L TMEM204 TMEM88 TNFRSF21 TSC22D3 TSKU TSPAN4 TXNIP UBALD2 USF3 VSIG10 WBP1L ZC3H6 ZDBF2 ZFP36 ZHX3
